hair follicle morphogenesis
Homo sapiens, Harmonizome dataset GO Biological Process Annotations

The process in which the anatomical structures of the hair follicle are generated and organized. (Gene Ontology, GO_0031069)

Link: http://amigo.geneontology.org/amigo/term/GO:0031069
Set type: biological process
Association: gene-biological process associations from curated gene annotations
Measurement: association by literature curation

Genes (31):
ATP7A BCL2 CDC42 CTNNB1 CTSV DICER1 FGF10 FGF7 FGFR2 FOXE1 FOXQ1 FST IGFBP5 INTU KRT17 KRT25 KRT27 KRT71 NGFR NOTCH1 RUNX1 RUNX3 SHH SMO SNAI1
SOSTDC1 TGFB2 TGM3 TMEM79 TP63 WNT10A
